GO term: rRNA (adenine-N6,N6-)-dimethyltransferase activity
Species: Rattus norvegicus
Database: Gene Ontology annotations
Description: Catalysis of the dimethylation of two adjacent adenine residues in a rRNA, using S-adenosyl-L-methionine as a methyl donor.
Identifier: GO:0000179
Synonyms: 18S rRNA dimethylase activity; dimethyladenosine transferase activity; S-adenosylmethionine-6-N', N'-adenosyl(rRNA) dimethyltransferase activity
Parent terms: is a N-methyltransferase activity; is a rRNA (adenine) methyltransferase activity
Child terms with annotated genes: 18S rRNA (adenine(1779)-N(6)/adenine(1780)-N(6))-dimethyltransferase activity (1)
Aspect: molecular function
Evidence codes: IBA biological aspect of ancestor; IEA electronic annotation; ISO sequence orthology; ISS sequence or structural similarity

Genes annotated directly (3):
- Dimt1 (DIM1 rRNA methyltransferase and ribosome maturation factor): enables, IEA; IBA; ISO
- Tfb1m (transcription factor B1, mitochondrial): enables, IEA; ISS; IBA; ISO
- Tfb2m (transcription factor B2, mitochondrial): enables, IEA; IBA
